# autosomal dominant intellectual developmental disorder type FRA12A

Organism: Rattus norvegicus
Source: Alliance of Genome Resources disease annotations
Evidence codes: IEA electronic annotation

An autosomal dominant intellectual developmental disorder that has material basis in heterozygous expanded CGG repeat in the 5-prime untranslated region of the DIP2B gene on chromosome 12q13.

Associated genes (1):
- Dip2b (Dip2 acetate--CoA ligase B): implicated via orthology, IEA based on DIP2B (Hsa)

Identifier: DOID:0061049
Synonyms: intellectual disability, FRA12A type; mental retardation, FRA12A type
Parent terms: is a autosomal dominant intellectual developmental disorder; is a chromosomal disease
